Organism: Homo sapiens
Source: RegNetwork

Targets (22):
ING1, BRMS1L, H2AC16, CIRSR, RBBP4, HBP1, SAP30BP, BRMS1, RBP1, YY1, HDAC1, RBBP7, H2BC21, MXD1, SIN3A, CYTOR, HDAC2, H3-4, HTT, H4C16, NCOR1, NCOR2

Regulator: SAP30 (Sin3A associated protein 30)
